Gene list: retina
Species: Homo sapiens
Database: Harmonizome dataset BioGPS Human Cell Type and Tissue Gene Expression Profiles
Description: The sensory membrane that lines the eye, is composed of several layers including one containing the rods and cones, and functions as the immediate instrument of vision by receiving the image formed by the lens and converting it into chemical and nervous signals which reach the brain by way of the optic nerve. (BRENDA Tissue and Enzyme Source Ontology, BTO_0001175)
Set type: cell type or tissue
Association: gene-cell type or tissue associations by differential expression of gene across cell types and tissues
Measurement: gene expression by microarray

High expression (704):
PITPNA CLIC6 PMEL EDN3 C1QTNF5 GNAT1 ARR3 CRYBB2 NRL ABI3BP SOSTDC1 RHO CABP5 EDNRB FRZB DCT BEST1 BEST2 FLVCR2 BMP2 RPE65 COL8A2 TYRP1 MAK RRH
KCNV2 RLBP1 RS1 PDE6A PDE6G SFRP5 PI16 CRYBA1 SLC16A14 SLC45A2 SLC16A8 GDF11 LMO1 PNMA6A MAB21L1 COL9A2 PHKA1 SIX3 MLANA INPP5K SLC24A1 PDC MYOC ANKRD33 SAG
RDH5 AOC2 RDH8 RGR NR2E3 SELE KCTD6 TRPM3 TRPM1 PITX2 HEY2 RDH10 PPEF2 ABCA4 OPTC ZMYND19 TYR IMPG1 CLUL1 MPP4 ADGRA2 FOXF2 GPR143 WNT2B PLA2G5
OCA2 MEIS3P1 SEPTIN8 ELP4 DTNA KIAA1191 SLC23A2 PKNOX2 PAQR4 PHF2 ITPKB RAB7A SLC61A1 WIF1 MYRIP CDC42EP4 GORASP1 CH25H BMP4 CSRP2 NR2F1 CIART UNC119 SLC6A6 GPR137B
DIO3 PLA1A PPP1R12B SLC22A6 RDH12 SELP HPDL DVL3 CRYAA NDNF TPPP3 PIP5K1B COL9A1 CRABP1 GUCA1A PIR SLC22A8 SLC6A20 FMO3 APLNR LRAT EML1 CYP4X1 KCNJ14 RAB34
PLCD4 SLC35G1 CHCHD6 CPEB3 MET DMPK LTBP2 OLFML3 TRIM8 KLHL21 KDSR ERLIN2 TSPAN10 NTAN1 SSPN CRTAC1 EPB41L2 CTSD SOX2 DIXDC1 SLC4A5 TSC22D2 GRM6 FGFR2 PDPN
MAN1C1 WFDC1 RDH11 ARMC9 SLC25A17 MFAP3L PFKFB3 ADCY6 ABCC5 TLE2 PLSCR4 KDR SLC4A2 GAREM1 PDE6B MITF PODXL TLNRD1 WLS PLA2G4C PSEN2 TMEM144 TMEM128 GSN DENND2B
UAP1L1 PAX6 SIAH1 NSFL1C TEX2 TFAP2A CYYR1 PCMTD2 SLC20A2 FGF1 GABRR1 SFRP4 RAX AQP4 ZFHX3 RARRES1 ANO2 ROM1 GNGT1 GYG2 GH1 RCVRN BAMBI IL17D DACT1
AIPL1 GNB3 VMO1 PCBP3 CRX BCO1 EGFL6 ELSPBP1 PRPH2 F7 PDE6H MAP3K6 PCDH18 OLFML1 SMOC2 RTBDN CDHR1 ISL1 TRIM47 RBP3 DRC11 HIBADH TBC1D12 TSKU TIMP3
SULF1 KLHDC8B SLC6A13 BCL2L13 FGF16 GALM RAMP3 TMEM94 TRIB2 UNC5C IGFBP5 PPM1B RPP14 MVB12B CNTN2 MFAP4 ANKFY1 FOXC1 SLC13A4 DUSP4 PRPSAP1 NR2F2 EFS ZNF500 WDFY1
PLAT OR7E14P NHLRC2 ELOVL4 RBP1 CNGB1 SELENON ABCG4 PLCB3 VAMP3 ALX3 EFEMP1 ITGAV CDO1 PER3 CDK2 NTAQ1 TNFSF18 RHBDD3 HAPLN2 SLCO4A1 SLCO3A1 GNG11 SNTB2 RGL1
MECP2 FOLR1 CIRBP TGFB3 PMEPA1 PCBP4 LAPTM4B UNC13B TULP1 PKD2 BDH2 SLC15A2 ZNF324 GNAZ GSTM5 CAMSAP1 RAMP2 CHRNA3 PFKFB2 CDK18 CDH3 TIMM22 RXRG KLK6 TFPI2
ENTREP1 VILL MAB21L2 ZNF423 ATP2A1 MTCL1 PRL TBX2 GFPT2 TPSAB1 NEK11 VASH1 CBX4 ZIC1 LDB3 CDHR5 AHCYL2 DOK5 BMP7 PTPRG GAL3ST1 RAI2 NKX2-2 ASB13 CHI3L1
KLF9 SASH1 DAAM2 ZNF516 TTLL4 SLC35E3 GJB4 COL9A3 EMP1 NTRK2 LRTM1 GALNT10 FYCO1 SMAD3 CHST15 HEG1 GSTM4 UNC50 DPYSL3 PRRG1 CYGB NYNRIN SIK2 SFRP1 FLRT2
TRIM32 STRA6 EYA2 C1QTNF2 PLTP COLEC12 LMOD1 MOGAT1 TRIL ARL3 GNB1 ZNF177 ATG14 NFE2L1 TTR FUBP3 ZNF304 SDC2 FAM149A SERPINF1 CTSK ATN1 PLEKHB1 MREG TPM1
KCNB1 POMC UNC119B GGT5 SCUBE2 MTFR1 IRF2BPL RBPMS ID4 ADH5 BHLHE41 SOX10 CALCOCO1 PRUNE1 EPAS1 CASTOR3P TMEM268 IL17RB KIF13B PCP4 GPNMB DHRS7B ACVR1 MEGF10 USH1C
GTF2IRD1 IL11RA HSD17B2 TRIM68 FNTB ALDH1A3 STC1 DDC DDIT4L PLEKHA3 GNG13 C11orf71 SGCG PTCH1 LOXL1 ANLN CRIM1 CFI AP3S2 ATP2A2 CXCL16 ADAMTSL3 PECR KCNN3 TJP2
MRC2 TMEM176B CYP1B1 EMX2 CDKN1C VWF TMEM38B CD63 VPS9D1 HIPK2 JAG1 HHATL PLXNB1 CYP27A1 ATP1B2 POGK MICA CNN3 OSTM1 SERPINA3 NDN FAM89A SLCO2A1 CA14 PCGF2
C2CD2 SLC16A9 SETBP1 VEGFB NEDD4L DDR1 TSHZ1 SUPT5H SLC22A5 FAM106A GRAMD2B PRELP ANKS1A FAM234A PPP1R1B CHPF SLC25A11 PADI3 RASL12 SYDE1 PRODH CP ITM2A SLC6A9 RNASE1
ACAP3 SLC46A3 TLN1 CDR2 MLPH CA4 MGAT1 ISLR ARRDC4 FAM50B FOLH1 TMEM47 FAM91A1 TTC28 NEUROD1 CHRM3 DHRS11 PROM1 OLFML2B INPP4A FAM174B GAPDHS PTP4A3 HPD RRAD
PLPP2 CSH2 KCNJ2 MN1 MTURN LRRC32 COL21A1 JHY UGT8 RGMB LHX2 ABHD14A SLC9D1 FBXO2 MYLK PDGFRB VAMP2 MT1M ZFYVE27 ABLIM3 GPX3 TNS3 S100B PLCB4 ABR
PLXDC1 CST3 TMEM109 ITGB4 CRTAP THBS4 ECRG4 PITX1 MAP4 ZNF536 MYO10 AIG1 TMEM255A ZNF385A BHMT2 TMEM176A ACKR3 SIX6 BIRC7 MOSPD1 IGFBP7 SLC44A1 PNPLA3 CHSY1 P2RY14
TGFA PLPP5 ENPP2 SEC23A KCNA5 FMNL2 CTSH B3GNT2 SLC7A10 ZNF532 IRAG1 SLC7A11 ARL2 ADRA1B ABCG1 TANC1 VPS25 WWC3 RPS6KA2 TMX2 GPR37L1 ZBBX SYNM CEP104 PRKAB2
DIO2 TPRG1L MYH11 CREBZF GABRQ ISCU CHMP6 LTBP3 CCL19 PKD1 HSD17B3 SNHG14 HSPB8 SGK1 GSTM2 KCNN2 TSPAN3 ST13 RPP25 ZNF606 RRAGD COQ10A TMEM187 APLP2 ZFYVE1
BRD3OS AEBP1 PSAT1 SNAI2 CDH11 SLC16A1 KIR3DS1 FUCA2 NOTCH2 RASGRP3 SUN1 NTPCR ST6GALNAC2 GLDC QKI SMAD7 MARCHF3 F5 SLC44A2 PVALB RYR1 SMTN CASQ2 TGM2 IL6
HMGCS2 ASPA SYNDIG1 ZDHHC4 ARHGEF12 MXRA5 SLC16A4 STARD8 FAHD2A ZNFX1 PLXNB3 SLC38A3 GULP1 TSPAN9 CSH1 ARID1A MALSU1 SOX9 GNA11 LTBP4 THNSL2 MXRA8 REEP6 MYO7A PADI2
KLHL36 MS4A4A ADCY9 OLFML2A GJC2 GDPD5 RIN2 SLC5A11 GET1 GEM IDI2-AS1 RNF38 TRAK2 MBP NEO1 HES1 GLTP FHL2 OR7E12P LTB4R2 MYO1D SSH3 PEMT ALDH4A1 PSAP
PIGH PDE6D GALNT11 SH3BGRL2 TF OR1J2 ADTRP COPS7A SLC2A10 SLC16A3 VCAM1 DFFB FA2H ZBTB4 HMG20A CAND2 CRYL1 PLVAP AOC3 PTGES DUSP6 IL2RA MOG CAPN3 ZBED1
PDZRN3 SRF HEPH GJA1

Genes (863):
CDX2, EPS8L3, PDCD6, DROSHA, ANKRD2, BLOC1S6, JMJD1C, DDX46, RSRC1, TMEM89, DHX29, DNAJC13, MIA3, TAF5L, DDX59, SZT2, ANKRD11, ZZEF1, SREK1IP1, DENR, MRPS22, EDRF1, OBI1, TTC13, MTPN,
SRA1, CEP41, TCF20, GLMN, TBCE, ALG13, PPIG, NEDD4, PHF6, STAMBPL1, MRPS31, VTI1A, CPLX2, EML4, DNAJC2, PIK3R4, JPT1, U2AF2, SHKBP1, NOP56, MPHOSPH10, ADGRG6, MIB1, MCPH1, WDR75,
TIPRL, DNAJB14, UBQLN1, OGFR, TTC14, SIGLEC5, MBD4, OXR1, NAA38, TMUB1, ZNF563, DCP2, ZNF654, MYL11, CCNJ, ZNF283, SERPINB8, ZSCAN2, EXOC5, FRA10AC1, SNRNP48, FAM43B, SKIC2, ERCC5, RFX7,
PAXBP1, RBM26, UBE2V2, ABRACL, TNFRSF17, EIF2B5, DHX36, HDAC2, HSPA13, ADPRS, RAI1, MGA, HERC5, AGBL2, FAM163A, CCT5, IGSF9B, TIMM13, ANKRD17, SDF4, ZSWIM1, C14orf39, DDX27, COLGALT1, NOL8,
THOC1, PSG11, ZNF124, FGD6, SPIN1, SBNO1, EPB41, LSM6, HECTD1, XPO6, DCUN1D5, STIL, NUDT8, UTP6, UTP23, HPS6, MED4, SLC38A12, BRINP3, PRDM15, ZNF181, CASP8, MAPKAP1, NKAP, CENPH,
COMMD2, SPTY2D1, DYNC2H1, TOMM34, SCYL2, TBC1D31, ZCCHC8, MPG, GSK3B, ALPK3, CCDC88C, ATAD2, SNRPC, SHARPIN, PPP4R3B, JPH2, GIPR, SETD2, AGO4, MSL3, RBM12B, SAMD4B, SLC17A9, TTBK2, GARS1,
MYH7B, TEDC1, MRPS34, CHRM4, TNRC6A, ZNF468, ATP2B1, CCDC125, ZNF248, ZMYM1, ZNF678, TMEM131L, EDEM3, INO80, ACOT8, MTIF3, BET1L, REPS1, FOXP2, GCNT2, TAF11, LCLAT1, PUS7, PPHLN1, IL2RG,
ECT2, ZCCHC7, TRIM24, CCNF, CIDEC, CCDC174, CWC27, CCAR2, USP24, LIPJ, TRMU, SMCHD1, NXPE3, XRN2, GMPS, SGSM3, SOX30, ATG2B, DBNL, SH2D3C, DENND4C, CCAR1, MIS18BP1, RBMX2, PDCL2,
KIF16B, SDK2, NUDT5, PLAC4, GRB2, AEBP2, ZNF595, ARHGAP24, RHOF, EAF2, IFNK, CCP110, BROX, SPAG11B, ESRP2, PPIL6, EXOSC3, MICOS13, CKAP2, SACK1B, SYT12, RPF2, SART1, MBD1, MTO1,
RNF185, LMBRD2, ATP11B, WDR17, SUSD1, BDP1, GNPTAB, SH3BP1, AASDHPPT, TMUB2, LYPLA2P1, TDP1, ZFP91, SUMF2, GON7, DPP10, DLEC1, PNKD, KIAA1143, SHCBP1, CEP192, SLC36A1, PTGS1, TIGD5, NOPCHAP1,
RFXAP, NSUN2, TMEM69, DOCK11, PPP1R9A, ARB2A, NCLN, SMU1, LINS1, RCSD1, UHRF2, DHX37, TMEM260, RAD17, INIP, DENND4A, ARMC5, TBC1D23, CMSS1, SMARCAD1, MON1B, SAMSN1, ESRRB, KLK9, CCDC14,
ATP8B3, UBLCP1, DNAJC21, PPAN, TRIM65, CHCHD5, MTREX, ATP5MF, NUP210, NBR2, LRRC56, UBE2J2, YPEL2, AAAS, TBX22, METAP1, ADRM1, KLHL29, ZNF195, PAXX, CRYBG3, DNTTIP1, ATG12, MCTP2, FBXW5,
GPR108, HTT, SMYD2, DPY19L4, CCDC57, MAPK13, C6orf136, DIAPH3, CCDC39, PCDH10, RPP30, PCGF5, COASY, WDFY2, CCDC18, VTA1, SNW1, ATG4D, WDR5, CCDC88B, EMSY, DUS2, MRPL2, TNIP3, SNHG12,
P2RY13, CARD9, MRPL1, ARPP21, CUL2, BPIFA1, PDE7A, RIGI, HERC6, CACNG4, DELE1, MCM9, LSM14B, CEP95, BOD1L1, PLA2G10, NAPG, MFSD12, COQ8A, KIRREL1, CIP2A, GKAP1, TLK2, DLG2, HELLS,
IFT80, TRIM46, HERC4, RUVBL1, GFM1, KIRREL3, RGS18, TASOR2, OTUD4, LRCH4, BCAR1, BRAT1, DENND6B, TIPE2, HP1BP3, ATAD5, HKDC1, VPS13B, RAD51B, RIOK1, CDCA7L, TAFA4, ZNF692, HOMER1, POLG2,
TBC1D10C, RTN4IP1, CCNT2, PBRM1, SERPINB10, DCTN5, UBR3, ZFP69, TIMM9, ELAPOR1, HDAC9, DENND1A, FBXO33, LZIC, CPAP, PLEKHG2, RAB39B, PPM1K, ZDHHC16, MASTL, CATSPERG, CCNQ, CARD11, KPNA5, AIFM2,
RPA3, TFDP2, ZBTB38, B3GAT2, SKA1, LOC339803, DND1, WFDC8, DOCK5, TCP10L, VARS2, KNL1, PATE1, FANCM, FHIP2A, LTN1, RPL24, TSLIG1, ZFHX2, SSB, KCNC2, CPA4, CHAC2, VPS54, MDN1,
RSL1D1, ZNF560, LRRIQ1, ZFYVE19, RNF126, BRI3BP, ZNF622, UBE2T, COQ8B, CATSPER3, MIMS1, AP1M1, TECRL, LOC440786, ARAP3, HEATR1, RESF1, ZWINT, TET2, NUP50, OMA1, SLC38A5, TEX10, KDM4A, RELCH,
MCF2L2, TGS1, CAGE1, FANCE, DKFZP547L112, PHF20L1, CPA1, TP53BP1, AHCTF1, EIF2A, ECE2, PARP9, POLR2H, TTC6, CEP20, MED13L, FOXA3, ATXN7L1, NEIL1, C11orf16, SLCO6A1, UBE2F, ALKBH2, NOC2L, PRSS42P,
GNG2, TOM1L2, CCNB2, TOMM40L, PLK1, RABEP2, ARHGAP10, RPUSD3, TMEM44, PIBF1, LAMA1, PBDC1, ZNF680, LIPI, CEP63, STAG3, IGFBPL1, TRIM7, CLINT1, NCKAP1L, ATG16L2, CDCA5, CCT8, LYAR, ZNF670,
CCDC186, ARHGAP15, FAM174A, UBAP2, ZNRF2, TPRN, EMID1, FAM135A, HORMAD1, FAT4, CARD6, UHRF1, DMAP1, GPRC6A, RNPEPL1, USP48, ASB15, EPCIP, DEUP1, USP28, MBD6, AGO2, SIGLEC11, MFSD2A, MRPL47,
THSD4, ZFAND2B, FASTKD1, CDC42SE2, NOP2, GPN1, LEO1, ZNF624, ZNF18, ZNF529, FLCN, LCN6, CDAN1, PARP8, USB1, SECISBP2, RPUSD1, ANGPTL6, DSN1, RBIS, XRN1, MND1, ATXN3L, ZNF700, FAR2,
SDSL, PPP1R16A, OR10G4, TAGAP, LCMT1, RALY, SUSD3, CRYGB, TEX14, DIRC1, MYO19, TRPT1, TTYH3, HEMGN, TOR2A, DUSP23, GOLM2, TP53I13, PIM3, TBC1D22A, DTX3L, ACSS1, RIOX2, NRM, TUT7,
MSANTD4, LRRC18, TOMM22, ZNF585A, FAM78A, ACY3, SGIP1, RAVER1, SLC39A4, ZNF460, UBE3D, DMRT2, HDDC3, GCSAM, ZNF605, FANCI, PHACTR1, CPXM1, SPEN, CSPP1, FCSK, GLCCI1, NIFK, CNST, NOA1,
TCHP, FGD3, FERMT3, SYTL1, TENT4B, ST7L, FBXL17, SPAG17, ERGIC1, GLYATL1, NEB, SLC25A21, ZC3H8, NLRC5, LRSAM1, CSRP3, SIGLEC17P, PDPR, ADGRG3, PRDM8, DRAM2, LTO1, BORCS5, GIMAP2, WDR12,
NBEAL2, LRRK2, GPHN, CELA3B, TAOK1, SYCP3, ARRDC3, EIF2S1, RHEBL1, LRRC8E, NKRF, CDKL1, ZNF420, ZPR1, GFM2, AXIN1, MYO1G, KNTC1, TWF2, ARHGAP30, SNX20, ARHGEF28, PRPF38B, PAQR3, AFTPH,
PNPT1, WDR44, ERP44, SEPTIN1, CYB561D2, EEFSEC, UBALD1, LSM10, METTL15, SFXN1, SFR1, FSD1L, IGLJ3, GNB1L, BEAN1, LOC344065, MAML3, SOX5, FBXL20, SPSB2, ZMYM2, IRAK1BP1, KRTAP20-2, TBC1D32, CHTF18,
UNC13D, ELL2, GALR2, CRYBG2, IGHG3, WWC2, TMEM65, ZNF526, CEP44, KLHL6, ANKRD50, KIAA1586, TMEM68, ZSCAN1, ENAM, PLEKHH2, APBA1, ZNF341, C19orf25, GTF2E2, FGD2, SLC35B3, FAR1, TRIM11, PPRC1,
TXNDC11, FRMD4A, ZNF292, ADAT2, TRANK1, OBSCN, RNF157, ZNF17, BTBD16, MEX3D, EPSTI1, TIAM2, UNC5CL, LMOD2, OR8H3, ZC3H14, TENT2, EFCAB13, SLC39A10, CES5A, RWDD4, AKT1S1, ZNF540, SLAMF6, MYO5B,
PPP1R15B, ATP8B4, CYRIB, AP1S3, SLX4IP, RAB11FIP4, KLHL28, PCTP, TRIM54, SNRPN, PIF1, NBAS, UHMK1, FASTK, DNAJB3P, MLLT1, MCOLN2, CMTR1, CENPV, EFCAB3, KLC4, POLR3A, TXLNGY, DDX31, FBXL19,
ROBO2, GORAB, SRGAP2, CIDEB, STK40, PPIP5K2, FMN1, ABCA6, MRPL30, TEP1, HJV, CUL1, ZNF644, TAP2, EPC2, ZNF280C, CDCA2, LETM2, LIG1, EFR3B, DISP2, CIRSR, UBR1, COX20, DYNLL2,
GCOM1, SLC35F5, FAM174C, CORO6, SYTL3, MTERF3, UTP15, PDCD7, THOC2, WDR64, ZDHHC21, E2F8, AP4B1, ZNF493, FSAF1, POC1A, SSH2, ARRDC1-AS1, ZBTB9, GNL2, PON3, BCORL1, DGAT2, TSEN15, KIF26A,
PGM2L1, PIGX, ANO6, SERPINB12, TMX3, NTMT1, ZNF414, LCN8, PCDHB17P, KIF19, CPSF2, CUZD1, ERCC6L2, FRG1, LACTB, ABCA10, TTC21B, TMPRSS13, FEM1A, ANKRD34A, ATP23, CMTM8, SNAP47, ACTA1, CCDC24,
CSTF2, LHB, EHBP1L1, MTFR2, PGBD2, AK9, TMEM86B, NIPAL2, TSTD2, ZSWIM6, ADAMTS10, MAP10, CSRNP3, ARL14EP, PBX4, UBA6, CC2D2B, PNLDC1, KLHL15, ILDR1, CACNA1B, WDR18, DMRTB1, ELMOD3, ZNF182,
PUS3, MAB21L3, GBP4, MUTYH, TRIM56, JMJD6, KCTD10, HENMT1, CRTC2, NOSIP, ZFAT, CLASRP, KLKB1
